Organism: Danio rerio
Source: Gene Ontology annotations
Aspect: biological process
Evidence codes: IMP mutant phenotype

Genes annotated directly (10):
- pcdh19 (protocadherin 19): acts upstream of or within, IMP PMID:35460869
- scn1lab (sodium channel, voltage-gated, type I like, alpha b): acts upstream of or within, IMP PMID:41118267
- strada (STE20 related adaptor alpha): acts upstream of or within, IMP PMID:41118267
- arxa (aristaless related homeobox a): acts upstream of or within, IMP PMID:41118267
- pnpo (pyridoxamine 5'-phosphate oxidase): acts upstream of or within, IMP PMID:41118267
- gabrb3 (gamma-aminobutyric acid type A receptor subunit beta3): acts upstream of or within, IMP PMID:41118267
- grin1b (glutamate ionotropic receptor NMDA type subunit 1b): acts upstream of or within, IMP PMID:41118267
- depdc5 (DEP domain containing 5, GATOR1 subcomplex subunit): acts upstream of or within, IMP PMID:29761115
- rab11a (RAB11a, member RAS oncogene family): acts upstream of or within, IMP PMID:40959816
- phf21ab (PHD finger protein 21Ab): acts upstream of or within, IMP PMID:40784402

GO term: regulation of neuronal action potential
Any process that modulates the frequency, rate or extent of action potential creation, propagation or termination in a neuron. This typically occurs via modulation of the activity or expression of voltage-gated ion channels.
Identifier: GO:0098908
Parent terms: is a regulation of transmission of nerve impulse; is a regulation of action potential
Regulates: regulates neuronal action potential
